biotin import across plasma membrane
Candida albicans SC5314, Gene Ontology annotations

The directed movement of biotin from outside of a cell, across the plasma membrane and into the cytosol.

Identifier: GO:1905135
Synonyms: biotin import into cell
Parent terms: is a biotin transport; is a vitamin transmembrane transport; is a import across plasma membrane; is a carboxylic acid transmembrane transport
Aspect: biological process
Evidence codes: IBA biological aspect of ancestor; IEA electronic annotation

Genes annotated directly (1):
- VHT1: acts upstream of or within, IEA | involved in, IBA
